Organism: Homo sapiens
Source: TFLink, small- and large-scale evidence (part 4 of 4)

Targets, continued:
SLC29A4, SLC2A1, SLC2A10, SLC2A13, SLC2A3, SLC2A4, SLC2A4RG, SLC2A5, SLC2A6, SLC2A8, SLC2A9, SLC30A1, SLC30A3, SLC30A5, SLC30A6, SLC30A7, SLC30A8, SLC30A9, SLC31A1, SLC31A2, SLC33A1, SLC33A2, SLC34A2, SLC34A3, SLC35A1,
SLC35A2, SLC35A3, SLC35A4, SLC35A5, SLC35B1, SLC35B2, SLC35B3, SLC35B4, SLC35C1, SLC35D1, SLC35D2, SLC35D4, SLC35E1, SLC35E2A, SLC35E2B, SLC35E3, SLC35E4, SLC35F2, SLC35F5, SLC35F6, SLC35G1, SLC35G2, SLC35H1, SLC36A1, SLC36A4,
SLC37A1, SLC37A2, SLC37A3, SLC38A1, SLC38A10, SLC38A11, SLC38A12, SLC38A2, SLC38A3, SLC38A5, SLC38A6, SLC38A7, SLC38A9, SLC39A1, SLC39A10, SLC39A11, SLC39A13, SLC39A14, SLC39A3, SLC39A4, SLC39A5, SLC39A6, SLC39A7, SLC39A8, SLC39A9,
SLC3A2, SLC40A1, SLC41A1, SLC41A2, SLC41A3, SLC43A1, SLC43A2, SLC43A3, SLC44A1, SLC44A2, SLC44A3, SLC45A4, SLC46A1, SLC46A2, SLC46A3, SLC47A1, SLC48A1, SLC49A3, SLC49A4, SLC4A11, SLC4A1AP, SLC4A2, SLC4A3, SLC4A5, SLC4A7,
SLC4A8, SLC50A1, SLC52A2, SLC5A2, SLC5A3, SLC5A6, SLC5A9, SLC60A1, SLC60A2, SLC61A1, SLC66A1, SLC66A2, SLC66A3, SLC67A1, SLC67A1-AS, SLC67A2, SLC68A1, SLC6A11, SLC6A12, SLC6A2, SLC6A6, SLC6A8, SLC6A9, SLC71A1, SLC71A2,
SLC71A3P, SLC75A1, SLC7A1, SLC7A2, SLC7A5, SLC7A6, SLC7A6OS, SLC7A7, SLC7A8, SLC7A9, SLC8B1, SLC9A1, SLC9A2, SLC9A5, SLC9A6, SLC9A7, SLC9A8, SLC9B1, SLC9B2, SLC9D1, SLCO1A2, SLCO2B1, SLCO4A1, SLCO4C1, SLF2,
SLFN5, SLIRP, SLIRP-OT1, SLIT1, SLK, SLMAP, SLPI, SLTM, SLU7, SLX4, SLX4IP, SLX9, SMAD1, SMAD2, SMAD3, SMAD4, SMAD5, SMAD6, SMAD7, SMAGP, SMAP1, SMAP2, SMARCA1, SMARCA2, SMARCA4,
SMARCA5, SMARCAD1, SMARCAL1, SMARCB1, SMARCC1, SMARCC2, SMARCD1, SMARCD2, SMARCD3, SMARCE1, SMC1A, SMC2, SMC3, SMC4, SMC5, SMC6, SMCHD1, SMCO4, SMCR8, SMDT1, SMG1, SMG5, SMG6, SMG7, SMG8,
SMG9, SMIM1, SMIM10, SMIM10L1, SMIM10L2A, SMIM10L2B, SMIM12, SMIM13, SMIM14, SMIM15, SMIM19, SMIM20, SMIM22, SMIM24, SMIM26, SMIM29, SMIM30, SMIM32, SMIM7, SMIM8, SMKR1, SMLR1, SMNDC1, SMO, SMOC1,
SMOX, SMPD1, SMPD2, SMPD3, SMPD4, SMPDL3B, SMS, SMTN, SMTNL2, SMU1, SMUG1, SMURF1, SMURF2, SMYD2, SMYD3, SMYD4, SMYD5, SNAI1, SNAP23, SNAP29, SNAP47, SNAPC1, SNAPC2, SNAPC3, SNAPC4,
SNAPC5, SNAPIN, SND1, SNED1, SNF8, SNIP1, SNN, SNORC, SNRK, SNRNP200, SNRNP25, SNRNP27, SNRNP35, SNRNP40, SNRNP48, SNRNP70, SNRPA, SNRPA1, SNRPB, SNRPB2, SNRPC, SNRPD1, SNRPD2, SNRPD3, SNRPE,
SNRPF, SNRPG, SNRPN, SNTA1, SNTB1, SNTB2, SNU13, SNUPN, SNURF, SNX1, SNX10, SNX11, SNX12, SNX13, SNX14, SNX15, SNX16, SNX17, SNX18, SNX19, SNX2, SNX21, SNX22, SNX24, SNX25,
SNX27, SNX29, SNX3, SNX30, SNX31, SNX33, SNX4, SNX5, SNX6, SNX7, SNX8, SNX9, SOAT1, SOAT2, SOBP, SOCS1, SOCS2, SOCS3, SOCS4, SOCS5, SOCS6, SOCS7, SOD1, SOD2, SOHLH2,
SON, SORBS1, SORBS3, SORD, SORL1, SORT1, SOS1, SOS2, SOWAHB, SOWAHC, SOWAHD, SOX12, SOX13, SOX18, SOX5, SOX6, SOX7, SOX9, SP1, SP100, SP110, SP140L, SP2, SP3, SP4,
SP5, SP6, SP8, SP9, SPA17, SPACA5, SPACA6, SPACA9, SPAG1, SPAG16, SPAG17, SPAG4, SPAG5, SPAG6, SPAG7, SPAG8, SPAG9, SPARC, SPART, SPAST, SPATA1, SPATA13, SPATA17, SPATA18, SPATA2,
SPATA20, SPATA24, SPATA33, SPATA4, SPATA6, SPATA6L, SPATA7, SPATS2, SPATS2L, SPC24, SPC25, SPCS1, SPCS2, SPCS3, SPDL1, SPDYC, SPECC1, SPECC1L, SPEF2, SPEG, SPEN, SPESP1, SPG11, SPG21, SPG7,
SPHK1, SPHK2, SPICE1, SPIDR, SPIN1, SPIN2B, SPIN3, SPIN4, SPINDOC, SPINK4, SPINT1, SPINT2, SPIRE1, SPIRE2, SPMAP2L, SPMIP1, SPMIP4, SPMIP5, SPMIP6, SPMIP8, SPN, SPNS1, SPNS2, SPO11, SPOCD1,
SPON2, SPOP, SPOPL, SPOUT1, SPPL2A, SPPL2B, SPPL3, SPR, SPRED1, SPRED2, SPRING, SPRTN, SPRY1, SPRY2, SPRY4, SPRYD3, SPRYD4, SPRYD7, SPSB1, SPSB2, SPSB3, SPTAN1, SPTB, SPTBN1, SPTBN4,
SPTLC1, SPTLC2, SPTSSA, SPTY2D1, SQLE, SQOR, SQSTM1, SRA1, SRARP, SRBD1, SRC, SRCAP, SRCIN1, SRD5A1, SRD5A3, SREBF1, SREBF2, SREK1, SREK1IP1, SRFBP1, SRGAP1, SRGAP2, SRGAP2B, SRGAP2C, SRGAP3,
SRI, SRM, SRP14, SRP19, SRP54, SRP68, SRP72, SRP9, SRPK1, SRPK2, SRPRA, SRPRB, SRR, SRRD, SRRM1, SRRM2, SRRM3, SRRM5, SRRT, SRSF1, SRSF10, SRSF11, SRSF2, SRSF3, SRSF5,
SRSF6, SRSF7, SRSF8, SRSF9, SRXN1, SS18, SS18L1, SS18L2, SSB, SSBP1, SSBP2, SSBP3, SSBP4, SSC4D, SSH1, SSH2, SSH3, SSMEM1, SSNA1, SSPOP, SSR1, SSR2, SSR3, SSR4, SSRP1,
SSTR3, SSU72, SSX1, SSX2IP, ST13, ST20, ST3GAL1, ST3GAL2, ST3GAL3, ST3GAL4, ST3GAL5, ST3GAL6, ST6GAL1, ST6GALNAC1, ST6GALNAC2, ST6GALNAC4, ST6GALNAC6, ST7, ST7L, ST8SIA4, ST8SIA6, STAG1, STAG2, STAG3, STAM,
STAM2, STAMBP, STAP2, STAR, STARD10, STARD3, STARD3NL, STARD4, STARD5, STARD6, STARD7, STARD8, STARD9, STAT1, STAT2, STAT3, STAT5A, STAT5B, STAT6, STAU1, STAU2, STC2, STEAP1, STEAP1B, STEAP2,
STEAP3, STEEP1, STIL, STIM1, STIM2, STIMATE, STIMATE-MUSTN1, STING1, STIP1, STK10, STK11, STK11IP, STK16, STK17A, STK17B, STK24, STK25, STK26, STK3, STK31, STK32C, STK33, STK35, STK36, STK38,
STK38L, STK4, STK40, STKLD1, STMN1, STMN3, STMP1, STN1, STOM, STOML1, STOML2, STON2, STOX1, STPG1, STPG2, STRA6, STRADA, STRADB, STRAP, STRBP, STRIP1, STRIP2, STRN, STRN3, STRN4,
STT3A, STT3B, STUB1, STX10, STX11, STX12, STX16, STX16-NPEPL1, STX17, STX18, STX1A, STX1B, STX2, STX3, STX4, STX5, STX6, STX8, STXBP1, STXBP2, STXBP3, STXBP4, STXBP5, STXBP5L, STXBP6,
STYK1, STYX, STYXL1, SUB1, SUCLA2, SUCLG1, SUCLG2, SUCO, SUFU, SUGCT, SUGP1, SUGP2, SUGT1, SULF1, SULT1A1, SULT1A2, SULT6B1, SUMF1, SUMF2, SUMO1, SUMO2, SUMO3, SUN1, SUN2, SUOX,
SUPT16H, SUPT20H, SUPT3H, SUPT4H1, SUPT5H, SUPT6H, SUPT7L, SUPV3L1, SURF1, SURF2, SURF4, SURF6, SUSD1, SUSD2, SUSD3, SUV39H1, SUV39H2, SUZ12, SVBP, SVIL, SVIP, SWAP70, SWI5, SWSAP1, SWT1,
SYAP1, SYBU, SYCE2, SYCE3, SYDE1, SYDE2, SYF2, SYK, SYMPK, SYN1, SYN2, SYN3, SYNCRIP, SYNE1, SYNE2, SYNE4, SYNGAP1, SYNGR2, SYNGR3, SYNGR4, SYNJ1, SYNJ2, SYNJ2BP, SYNJ2BP-COX16, SYNM,
SYNPO2, SYNRG, SYP, SYPL1, SYS1, SYS1-DBNDD2, SYT10, SYT17, SYT5, SYT7, SYT8, SYTL1, SYTL2, SYTL3, SYTL4, SYVN1, SZRD1, SZT2, TAB1, TAB2, TAC3, TACC1, TACC2, TACC3, TACO1,
TACR1, TADA1, TADA2B, TADA3, TAF1, TAF10, TAF12, TAF13, TAF15, TAF1A, TAF1B, TAF1C, TAF1D, TAF2, TAF3, TAF4, TAF4B, TAF5, TAF5L, TAF6, TAF6L, TAF7, TAF8, TAF9, TAF9B,
TAFA2, TAFAZZIN, TAGLN2, TAL1, TALDO1, TAMALIN, TAMM41, TANC1, TANGO2, TANGO6, TANK, TAOK1, TAOK2, TAOK3, TAP1, TAP2, TAPBP, TAPT1, TARBP1, TARBP2, TARDBP, TARS1, TARS2, TARS3, TAS1R1,
TAS2R14, TASOR, TASOR2, TASP1, TATDN1, TATDN2, TATDN3, TAX1BP1, TAX1BP3, TBC1D1, TBC1D10A, TBC1D10B, TBC1D13, TBC1D14, TBC1D15, TBC1D16, TBC1D17, TBC1D19, TBC1D2, TBC1D20, TBC1D22A, TBC1D22B, TBC1D23, TBC1D24, TBC1D25,
TBC1D2B, TBC1D30, TBC1D31, TBC1D32, TBC1D4, TBC1D5, TBC1D7, TBC1D8, TBC1D8B, TBC1D9, TBC1D9B, TBCA, TBCB, TBCC, TBCCD1, TBCD, TBCE, TBCEL, TBCK, TBK1, TBKBP1, TBL1X, TBL1XR1, TBL1Y, TBL2,
TBL3, TBP, TBPL1, TBR1, TBX1, TBX18, TBX2, TBX20, TBX21, TBX3, TBX6, TBXA2R, TBXAS1, TCAF1, TCAF2C, TCAIM, TCAP, TCEA1, TCEA2, TCEA3, TCEAL4, TCEAL9, TCEANC, TCEANC2, TCERG1,
TCF12, TCF15, TCF19, TCF24, TCF25, TCF3, TCF4, TCF7, TCF7L2, TCFL5, TCHP, TCIM, TCIRG1, TCOF1, TCP1, TCP10L, TCP11, TCP11L1, TCP11L2, TCTA, TCTN1, TCTN2, TCTN3, TDG, TDH,
TDP1, TDP2, TDRD15, TDRD3, TDRD7, TDRKH, TDRP, TEAD1, TEAD2, TEAD3, TEAD4, TEC, TECPR1, TECPR2, TECR, TEDC1, TEDC2, TEF, TEFM, TELO2, TEN1, TENM3, TENT2, TENT4A, TENT4B,
TENT5A, TENT5B, TENT5C, TEP1, TEPSIN, TERB1, TERF1, TERF2, TERF2IP, TES, TESC, TESK1, TESK2, TESMIN, TET1, TET2, TET3, TEX10, TEX14, TEX19, TEX2, TEX22, TEX261, TEX264, TEX30,
TEX38, TEX54, TEX9, TF, TFAM, TFAP2A, TFAP4, TFB1M, TFB2M, TFCP2, TFCP2L1, TFDP1, TFDP2, TFE3, TFEB, TFF3, TFG, TFIP11, TFPI, TFPI2, TFPT, TFR2, TFRC, TG, TGDS,
TGFA, TGFB1, TGFB2, TGFB3, TGFBI, TGFBR1, TGFBR2, TGFBR3, TGFBR3L, TGFBRAP1, TGIF1, TGIF2, TGIF2-RAB5IF, TGM2, TGM5, TGOLN2, TGS1, THADA, THAP1, THAP10, THAP12, THAP2, THAP3, THAP4, THAP5,
THAP6, THAP7, THAP8, THAP9, THBS1, THBS3, THBS4, THEM4, THEM6, THEMIS2, THNSL1, THOC1, THOC2, THOC3, THOC5, THOC6, THOC7, THOP1, THPO, THRAP3, THRB, THTPA, THUMPD1, THUMPD2, THUMPD3,
THYN1, TIA1, TIAL1, TIAM2, TICAM1, TICAM2, TICRR, TIFA, TIGAR, TIGD1, TIGD2, TIGD3, TIGD4, TIGD5, TIGD6, TIGD7, TIMCC, TIMELESS, TIMM10, TIMM10B, TIMM13, TIMM17A, TIMM17B, TIMM21, TIMM22,
TIMM23, TIMM23B, TIMM29, TIMM44, TIMM50, TIMM8A, TIMM8B, TIMM9, TIMMDC1, TIMP1, TINAGL1, TINF2, TIPARP, TIPE1, TIPIN, TIPRL, TIRAP, TJAP1, TJP1, TJP2, TJP3, TK1, TK2, TKFC, TKT,
TLCD1, TLCD2, TLCD3A, TLCD3B, TLCD4, TLCD4-RWDD3, TLCD5, TLDC2, TLE1, TLE3, TLE4, TLE5, TLE6, TLK1, TLK2, TLL2, TLN1, TLN2, TLNRD1, TLR1, TLR6, TLX1, TLX2, TM2D1, TM2D2,
TM2D3, TM4SF1, TM4SF19, TM6SF1, TM6SF2, TM7SF2, TM7SF3, TM9SF1, TM9SF2, TM9SF3, TM9SF4, TMA16, TMA7, TMBIM1, TMBIM4, TMBIM6, TMC4, TMC6, TMC7, TMC8, TMCC1, TMCC2, TMCO1, TMCO4, TMCO6,
TMED1, TMED10, TMED2, TMED3, TMED4, TMED5, TMED7, TMED8, TMED9, TMEM101, TMEM106B, TMEM106C, TMEM107, TMEM108, TMEM11, TMEM116, TMEM117, TMEM120A, TMEM120B, TMEM121, TMEM123, TMEM126A, TMEM126B, TMEM127, TMEM128,
TMEM129, TMEM131, TMEM131L, TMEM132A, TMEM134, TMEM135, TMEM138, TMEM140, TMEM141, TMEM143, TMEM144, TMEM145, TMEM147, TMEM14A, TMEM14B, TMEM14C, TMEM150A, TMEM150B, TMEM150C, TMEM151A, TMEM154, TMEM158, TMEM160, TMEM161A, TMEM161B,
TMEM164, TMEM165, TMEM167A, TMEM167B, TMEM168, TMEM169, TMEM17, TMEM170A, TMEM170B, TMEM175, TMEM177, TMEM179B, TMEM18, TMEM182, TMEM183A, TMEM184A, TMEM184B, TMEM184C, TMEM185A, TMEM185B, TMEM186, TMEM187, TMEM192, TMEM198, TMEM201,
TMEM203, TMEM208, TMEM209, TMEM214, TMEM216, TMEM217, TMEM218, TMEM219, TMEM220, TMEM222, TMEM223, TMEM230, TMEM231, TMEM232, TMEM237, TMEM242, TMEM243, TMEM245, TMEM247, TMEM248, TMEM25, TMEM250, TMEM253, TMEM254, TMEM255B,
TMEM256, TMEM256-PLSCR3, TMEM258, TMEM259, TMEM260, TMEM263, TMEM267, TMEM268, TMEM269, TMEM272, TMEM273, TMEM278, TMEM33, TMEM35B, TMEM37, TMEM38A, TMEM38B, TMEM39A, TMEM39B, TMEM41A, TMEM41B, TMEM42, TMEM43, TMEM44, TMEM45A,
TMEM45B, TMEM50A, TMEM50B, TMEM51, TMEM52, TMEM53, TMEM59, TMEM60, TMEM62, TMEM63A, TMEM63B, TMEM63C, TMEM64, TMEM65, TMEM67, TMEM68, TMEM69, TMEM70, TMEM74B, TMEM79, TMEM80, TMEM86A, TMEM87A, TMEM87B, TMEM88,
TMEM8B, TMEM9, TMEM91, TMEM94, TMEM95, TMEM97, TMEM98, TMEM9B, TMF1, TMLHE, TMOD3, TMPO, TMPPE, TMPRSS3, TMSB10, TMT1B, TMTC2, TMTC3, TMTC4, TMUB1, TMUB2, TMX1, TMX2, TMX3, TMX4,
TNC, TNFAIP1, TNFAIP2, TNFAIP3, TNFAIP8, TNFRSF10A, TNFRSF10B, TNFRSF10C, TNFRSF11A, TNFRSF12A, TNFRSF14, TNFRSF19, TNFRSF1A, TNFRSF1B, TNFRSF21, TNFRSF8, TNFSF10, TNFSF12, TNFSF13, TNFSF13B, TNFSF9, TNIK, TNIP1, TNIP2, TNK1,
TNK2, TNKS, TNKS2, TNNC2, TNNI3, TNNI3K, TNNT1, TNPO1, TNPO2, TNPO3, TNRC18, TNRC6A, TNRC6B, TNRC6C, TNS1, TNS2, TNS3, TNXB, TOB1, TOB2, TOE1, TOGARAM1, TOLLIP, TOM1, TOM1L1,
TOMM20, TOMM20L, TOMM22, TOMM34, TOMM40, TOMM5, TOMM6, TOMM7, TOMM70, TONSL, TOP1, TOP1MT, TOP2A, TOP2B, TOP3A, TOP3B, TOP6BL, TOPBP1, TOPORS, TOR1A, TOR1AIP1, TOR1AIP2, TOR1B, TOR2A, TOR3A,
TOR4A, TOX3, TOX4, TP53, TP53BP1, TP53BP2, TP53I13, TP53I3, TP53INP1, TP53INP2, TP53RK, TP53TG5, TP73, TPCN1, TPCN2, TPD52, TPD52L1, TPD52L2, TPGS1, TPGS2, TPI1, TPK1, TPM1, TPM2, TPM3,
TPM4, TPMT, TPP1, TPP2, TPPP, TPR, TPRA1, TPRG1L, TPRKB, TPRN, TPST1, TPST2, TPT1, TRA2A, TRA2B, TRABD, TRADD, TRAF1, TRAF2, TRAF3, TRAF3IP2, TRAF3IP3, TRAF4, TRAF5, TRAF6,
TRAF7, TRAFD1, TRAIP, TRAK1, TRAK2, TRAM1, TRAM2, TRAP1, TRAPPC1, TRAPPC10, TRAPPC11, TRAPPC12, TRAPPC13, TRAPPC14, TRAPPC2, TRAPPC2B, TRAPPC2L, TRAPPC3, TRAPPC4, TRAPPC5, TRAPPC6A, TRAPPC6B, TRAPPC8, TRAPPC9, TRBV13,
TRBV14, TRDMT1, TREH, TREML2, TRERF1, TREX1, TREX2, TRGV3, TRGV5, TRIAP1, TRIB1, TRIB2, TRIB3, TRIM11, TRIM13, TRIM14, TRIM15, TRIM16, TRIM16L, TRIM17, TRIM2, TRIM23, TRIM24, TRIM25, TRIM26,
TRIM27, TRIM28, TRIM29, TRIM3, TRIM32, TRIM33, TRIM35, TRIM36, TRIM37, TRIM38, TRIM39, TRIM4, TRIM41, TRIM44, TRIM45, TRIM46, TRIM47, TRIM5, TRIM50, TRIM52, TRIM56, TRIM58, TRIM59, TRIM6, TRIM6-TRIM34,
TRIM61, TRIM62, TRIM65, TRIM68, TRIM7, TRIM71, TRIM8, TRIO, TRIOBP, TRIP10, TRIP11, TRIP12, TRIP13, TRIP4, TRIP6, TRIQK, TRIR, TRIT1, TRMO, TRMT1, TRMT10A, TRMT10B, TRMT10C, TRMT11, TRMT112,
TRMT13, TRMT1L, TRMT2A, TRMT2B, TRMT44, TRMT5, TRMT6, TRMT61A, TRMT61B, TRMT9B, TRMU, TRNAU1AP, TRNP1, TRNT1, TROAP, TRPA1, TRPC1, TRPC4AP, TRPM4, TRPM6, TRPM7, TRPT1, TRPV2, TRPV4, TRPV6,
TRRAP, TRUB1, TRUB2, TSACC, TSC1, TSC2, TSC22D1, TSC22D2, TSC22D3, TSC22D4, TSEN15, TSEN2, TSEN34, TSEN54, TSFM, TSG101, TSGA10, TSHZ1, TSKU, TSLIG1, TSLIG2, TSLIG3A, TSLIG3B, TSLIG3C, TSLP,
TSN, TSNARE1, TSNAX, TSNAX-DISC1, TSNAXIP1, TSPAN10, TSPAN12, TSPAN14, TSPAN17, TSPAN3, TSPAN31, TSPAN32, TSPAN33, TSPAN4, TSPAN5, TSPAN6, TSPAN7, TSPAN8, TSPAN9, TSPOAP1, TSPYL1, TSPYL2, TSPYL4, TSPYL6, TSR1,
TSR2, TSR3, TSSC4, TSSK3, TSSK6, TST, TSTD1, TSTD2, TSTD3P, TTBK1, TTBK2, TTC1, TTC12, TTC13, TTC14, TTC16, TTC17, TTC19, TTC21A, TTC21B, TTC23, TTC23L, TTC27, TTC28, TTC3,
TTC31, TTC32, TTC33, TTC38, TTC39A, TTC39B, TTC39C, TTC4, TTC6, TTC7A, TTC8, TTC9C, TTF1, TTF2, TTI1, TTI2, TTK, TTL, TTLL1, TTLL11, TTLL12, TTLL13, TTLL3, TTLL4, TTLL5,
TTLL7, TTLL9, TTPA, TTPAL, TTR, TTYH1, TTYH2, TTYH3, TUBA1B, TUBA1C, TUBA3D, TUBA4A, TUBA4B, TUBA8, TUBB, TUBB2A, TUBB2B, TUBB3, TUBB4B, TUBB6, TUBD1, TUBE1, TUBG1, TUBG2, TUBGCP2,
TUBGCP3, TUBGCP4, TUBGCP5, TUBGCP6, TUFM, TUFT1, TULP3, TULP4, TUSC2, TUSC3, TUT1, TUT4, TUT7, TVP23B, TVP23C, TWF1, TWF2, TWNK, TWSG1, TXLNA, TXLNG, TXN, TXN2, TXNDC11, TXNDC12,
TXNDC15, TXNDC16, TXNDC17, TXNDC2, TXNDC5, TXNDC9, TXNL1, TXNL4A, TXNRD1, TXNRD2, TXNRD3, TYK2, TYMP, TYMS, TYRO3, TYSND1, TYW1, TYW1B, TYW2, TYW3, TYW5, TZMP1, U2AF1, U2AF1L4, U2AF2,
U2SURP, UACA, UAP1, UAP1L1, UBA1, UBA2, UBA3, UBA5, UBA52, UBA6, UBAC1, UBAC2, UBALD1, UBALD2, UBAP1, UBAP2, UBAP2L, UBASH3A, UBASH3B, UBB, UBC, UBE2A, UBE2B, UBE2C, UBE2D1,
UBE2D2, UBE2D3, UBE2D4, UBE2E1, UBE2E3, UBE2F, UBE2F-SCLY, UBE2G1, UBE2G2, UBE2H, UBE2I, UBE2J1, UBE2J2, UBE2K, UBE2L3, UBE2L5, UBE2L6, UBE2M, UBE2N, UBE2O, UBE2Q1, UBE2Q2, UBE2Q2P16, UBE2R2, UBE2S,
UBE2T, UBE2V1, UBE2V2, UBE2W, UBE2Z, UBE3A, UBE3B, UBE3C, UBE3D, UBE4A, UBE4B, UBFD1, UBIAD1, UBL3, UBL4A, UBL5, UBL7, UBLCP1, UBN1, UBN2, UBOX5, UBP1, UBQLN1, UBQLN2, UBQLN4,
UBR1, UBR3, UBR4, UBR5, UBR7, UBTD1, UBTD2, UBTF, UBXN1, UBXN10, UBXN11, UBXN2A, UBXN2B, UBXN4, UBXN6, UBXN7, UBXN8, UCHL3, UCHL5, UCK1, UCKL1, UCP1, UCP2, UEVLD, UFC1,
UFD1, UFL1, UFM1, UFSP1, UFSP2, UGCG, UGDH, UGGT1, UGGT2, UGP2, UGT2A3, UGT2B10, UGT8, UHMK1, UHRF1, UHRF2, UIMC1, ULBP1, ULK1, ULK3, UMAD1, UMPS, UNC119, UNC119B, UNC13B,
UNC13D, UNC45A, UNC50, UNC5B, UNC79, UNC93A, UNC93B1, UNG, UNK, UNKL, UPF1, UPF3A, UPF3B, UPK2, UPK3BL1, UPP1, UPP2, UPRT, UQCC1, UQCC2, UQCC3, UQCC4, UQCC5, UQCC6, UQCR10,
UQCR11, UQCRB, UQCRC1, UQCRC2, UQCRH, UQCRQ, URB1, URB2, URGCP, URGCP-MRPS24, URI1, URM1, UROD, UROS, USB1, USE1, USF1, USF2, USH1G, USHBP1, USO1, USP1, USP10, USP11, USP12,
USP13, USP14, USP15, USP16, USP18, USP19, USP2, USP20, USP21, USP22, USP24, USP25, USP27X, USP28, USP3, USP30, USP31, USP32, USP33, USP34, USP35, USP36, USP37, USP38, USP39,
USP4, USP40, USP42, USP43, USP44, USP45, USP46, USP47, USP48, USP49, USP53, USP54, USP6NL, USP7, USP8, USP9X, USPL1, UTP11, UTP14A, UTP15, UTP18, UTP20, UTP23, UTP25, UTP3,
UTP4, UTP6, UTRN, UTS2B, UVRAG, UVSSA, UXS1, UXT, VAC14, VAMP1, VAMP2, VAMP3, VAMP4, VAMP7, VAMP8, VANGL1, VANGL2, VAPA, VAPB, VARS1, VARS2, VASH2, VASN, VASP, VAT1,
VAV1, VAV2, VAX2, VBP1, VCF1, VCF2, VCL, VCP, VCPKMT, VDAC1, VDAC2, VDAC3, VDR, VEGFA, VEGFB, VEPH1, VEZF1, VEZT, VGF, VGLL4, VHL, VILL, VIM, VIPAS39, VIPR1,
VIRMA, VIT, VKORC1, VKORC1L1, VLDLR, VMA12, VMA21, VMA22, VMAC, VMP1, VOPP1, VPS11, VPS13A, VPS13B, VPS13C, VPS13D, VPS16, VPS18, VPS25, VPS26A, VPS26B, VPS26C, VPS28, VPS29, VPS33A,
VPS33B, VPS35, VPS35L, VPS36, VPS37A, VPS37B, VPS37C, VPS37D, VPS39, VPS41, VPS45, VPS4A, VPS4B, VPS50, VPS51, VPS52, VPS53, VPS54, VPS72, VPS8, VPS9D1, VRK1, VRK2, VRK3, VRTN,
VSIG10, VSIG10L, VSIG2, VSIG8, VSIR, VSNL1, VTA1, VTI1A, VTI1B, VWA1, VWA5A, VWA5B2, VWA7, VWA8, VWCE, VWDE, WAC, WAPL, WARS1, WARS2, WAS, WASF1, WASF2, WASF3, WASHC2A,
WASHC2C, WASHC3, WASHC4, WASHC5, WASL, WBP1, WBP1L, WBP2, WBP4, WDCP, WDFY1, WDFY2, WDFY3, WDHD1, WDPCP, WDR1, WDR11, WDR12, WDR13, WDR18, WDR20, WDR24, WDR25, WDR26, WDR27,
WDR3, WDR31, WDR33, WDR35, WDR36, WDR37, WDR38, WDR4, WDR41, WDR43, WDR44, WDR45, WDR45B, WDR46, WDR47, WDR48, WDR5, WDR53, WDR54, WDR55, WDR59, WDR5B, WDR6, WDR62, WDR7,
WDR70, WDR73, WDR74, WDR75, WDR76, WDR77, WDR81, WDR82, WDR83, WDR83OS, WDR86, WDR87, WDR88, WDR89, WDR90, WDR91, WDR93, WDR97, WDSUB1, WDTC1, WEE1, WFDC3, WFS1, WHAMM, WHR1,
WHRN, WIPF2, WIPF3, WIPI1, WIPI2, WIZ, WNK1, WNK2, WNK4, WNT10A, WNT11, WNT2B, WNT5B, WNT9B, WRAP53, WRAP73, WRN, WRNIP1, WSB1, WSB2, WSCD2, WT1, WTAP, WWC1, WWC2,
WWC3, WWOX, WWP1, WWP2, WWTR1, XAB2, XBP1, XIAP, XKR8, XKR9, XPA, XPC, XPNPEP1, XPNPEP2, XPNPEP3, XPO1, XPO4, XPO5, XPO6, XPO7, XPOT, XPR1, XRCC1, XRCC2, XRCC3,
XRCC4, XRCC5, XRCC6, XRN1, XRN2, XRRA1, XTBD1, XXYLT1, XYLB, XYLT2, YAE1, YAF2, YAP1, YARS1, YARS2, YBEY, YBX1, YBX2, YBX3, YDJC, YEATS2, YEATS4, YES1, YIF1A, YIF1B,
YIPF1, YIPF2, YIPF3, YIPF4, YIPF5, YIPF6, YIPF7, YJEFN3, YJU2, YJU2B, YKT6, YLPM1, YME1L1, YOD1, YPEL1, YPEL3, YPEL5, YRDC, YTHDC1, YTHDC2, YTHDF1, YTHDF2, YTHDF3, YWHAB, YWHAE,
YWHAG, YWHAH, YWHAQ, YWHAZ, YY1, YY1AP1, ZAR1L, ZBED1, ZBED11, ZBED4, ZBED5, ZBED6, ZBED8, ZBED8L, ZBTB1, ZBTB10, ZBTB11, ZBTB12, ZBTB14, ZBTB17, ZBTB18, ZBTB20, ZBTB21, ZBTB22, ZBTB24,
ZBTB25, ZBTB26, ZBTB3, ZBTB33, ZBTB34, ZBTB35, ZBTB37, ZBTB38, ZBTB39, ZBTB4, ZBTB40, ZBTB41, ZBTB42, ZBTB43, ZBTB44, ZBTB45, ZBTB46, ZBTB48, ZBTB49, ZBTB5, ZBTB6, ZBTB7A, ZBTB7B, ZBTB7C, ZBTB8A,
ZBTB9, ZC2HC1A, ZC2HC1C, ZC3H10, ZC3H11A, ZC3H12A, ZC3H12C, ZC3H13, ZC3H14, ZC3H15, ZC3H18, ZC3H3, ZC3H4, ZC3H6, ZC3H7A, ZC3H7B, ZC3H8, ZC3HAV1, ZC3HAV1L, ZC3HC1, ZC4H2, ZCCHC10, ZCCHC12, ZCCHC14, ZCCHC17,
ZCCHC18, ZCCHC2, ZCCHC24, ZCCHC4, ZCCHC7, ZCCHC8, ZCCHC9, ZCRB1, ZCWPW1, ZCWPW2, ZDHHC1, ZDHHC11, ZDHHC12, ZDHHC13, ZDHHC14, ZDHHC16, ZDHHC17, ZDHHC18, ZDHHC2, ZDHHC20, ZDHHC21, ZDHHC22, ZDHHC24, ZDHHC3, ZDHHC4,
ZDHHC5, ZDHHC6, ZDHHC7, ZDHHC8, ZDHHC9, ZEB1, ZEB2, ZER1, ZFAND1, ZFAND2A, ZFAND2B, ZFAND3, ZFAND4, ZFAND5, ZFAND6, ZFAT, ZFC3H1, ZFHX2, ZFP1, ZFP14, ZFP2, ZFP30, ZFP36, ZFP36L1, ZFP36L2,
ZFP37, ZFP62, ZFP64, ZFP69, ZFP69B, ZFP82, ZFP90, ZFP91, ZFP91-CNTF, ZFPL1, ZFPM1, ZFPM2, ZFR, ZFTA, ZFTRAF1, ZFX, ZFY, ZFYVE16, ZFYVE19, ZFYVE21, ZFYVE26, ZFYVE27, ZFYVE28, ZFYVE9, ZGLP1,
ZGPAT, ZGRF1, ZHX1, ZHX1-C8orf76, ZHX2, ZHX3, ZIC2, ZIK1, ZIM2, ZKSCAN1, ZKSCAN2, ZKSCAN3, ZKSCAN5, ZKSCAN7, ZKSCAN8, ZMAT1, ZMAT3, ZMAT5, ZMIZ1, ZMIZ2, ZMPSTE24, ZMYM1, ZMYM2, ZMYM3, ZMYM4,
ZMYM5, ZMYM6, ZMYND10, ZMYND11, ZMYND12, ZMYND15, ZMYND19, ZMYND8, ZNF10, ZNF100, ZNF101, ZNF106, ZNF107, ZNF112, ZNF114, ZNF12, ZNF121, ZNF133, ZNF134, ZNF136, ZNF138, ZNF14, ZNF140, ZNF142, ZNF143,
ZNF146, ZNF148, ZNF155, ZNF16, ZNF160, ZNF165, ZNF169, ZNF174, ZNF177, ZNF18, ZNF180, ZNF181, ZNF182, ZNF184, ZNF185, ZNF189, ZNF19, ZNF195, ZNF197, ZNF2, ZNF20, ZNF200, ZNF202, ZNF205, ZNF207,
ZNF211, ZNF212, ZNF213, ZNF214, ZNF215, ZNF217, ZNF219, ZNF221, ZNF222, ZNF223, ZNF224, ZNF225, ZNF227, ZNF229, ZNF23, ZNF230, ZNF232, ZNF233, ZNF234, ZNF235, ZNF236, ZNF24, ZNF248, ZNF250, ZNF251,
ZNF253, ZNF254, ZNF256, ZNF26, ZNF260, ZNF263, ZNF264, ZNF266, ZNF267, ZNF268, ZNF273, ZNF274, ZNF275, ZNF276, ZNF277, ZNF28, ZNF280A, ZNF280B, ZNF280D, ZNF281, ZNF282, ZNF283, ZNF284, ZNF285, ZNF286A,
ZNF286B, ZNF292, ZNF3, ZNF30, ZNF300, ZNF302, ZNF311, ZNF316, ZNF317, ZNF318, ZNF319, ZNF32, ZNF320, ZNF321P, ZNF322, ZNF324, ZNF324B, ZNF326, ZNF329, ZNF331, ZNF333, ZNF334, ZNF335, ZNF337, ZNF33A,
ZNF33B, ZNF341, ZNF343, ZNF345, ZNF346, ZNF347, ZNF35, ZNF350, ZNF354A, ZNF354B, ZNF358, ZNF362, ZNF367, ZNF37A, ZNF382, ZNF383, ZNF384, ZNF385A, ZNF385C, ZNF391, ZNF394, ZNF395, ZNF396, ZNF397, ZNF398,
ZNF404, ZNF407, ZNF408, ZNF41, ZNF410, ZNF414, ZNF419, ZNF420, ZNF425, ZNF426, ZNF428, ZNF429, ZNF43, ZNF430, ZNF431, ZNF432, ZNF433, ZNF436, ZNF438, ZNF439, ZNF44, ZNF440, ZNF441, ZNF442, ZNF443,
ZNF444, ZNF445, ZNF446, ZNF449, ZNF45, ZNF451, ZNF460, ZNF461, ZNF467, ZNF468, ZNF473, ZNF48, ZNF480, ZNF483, ZNF485, ZNF487, ZNF488, ZNF490, ZNF493, ZNF496, ZNF497, ZNF500, ZNF501, ZNF502, ZNF503,
ZNF507, ZNF510, ZNF511, ZNF511-PRAP1, ZNF512, ZNF513, ZNF514, ZNF516, ZNF518A, ZNF518B, ZNF519, ZNF521, ZNF524, ZNF525, ZNF526, ZNF527, ZNF528, ZNF529, ZNF530, ZNF534, ZNF540, ZNF543, ZNF544, ZNF546, ZNF547,
ZNF548, ZNF549, ZNF550, ZNF551, ZNF552, ZNF554, ZNF555, ZNF556, ZNF557, ZNF558, ZNF559, ZNF561, ZNF562, ZNF563, ZNF564, ZNF565, ZNF566, ZNF567, ZNF568, ZNF569, ZNF57, ZNF570, ZNF573, ZNF574, ZNF575,
ZNF576, ZNF579, ZNF580, ZNF581, ZNF582, ZNF583, ZNF584, ZNF585B, ZNF587, ZNF587B, ZNF589, ZNF592, ZNF593, ZNF594, ZNF595, ZNF596, ZNF597, ZNF598, ZNF599, ZNF600, ZNF605, ZNF606, ZNF607, ZNF608, ZNF609,
ZNF610, ZNF611, ZNF613, ZNF614, ZNF615, ZNF616, ZNF619, ZNF620, ZNF621, ZNF622, ZNF623, ZNF624, ZNF626, ZNF627, ZNF628, ZNF629, ZNF638, ZNF639, ZNF641, ZNF644, ZNF646, ZNF649, ZNF652, ZNF653, ZNF654,
ZNF655, ZNF658, ZNF66, ZNF660, ZNF664, ZNF665, ZNF668, ZNF669, ZNF670, ZNF670-ZNF695, ZNF671, ZNF672, ZNF674, ZNF675, ZNF677, ZNF680, ZNF681, ZNF682, ZNF684, ZNF687, ZNF688, ZNF689, ZNF69, ZNF691, ZNF692,
ZNF695, ZNF696, ZNF697, ZNF699, ZNF7, ZNF70, ZNF700, ZNF701, ZNF703, ZNF704, ZNF706, ZNF707, ZNF708, ZNF709, ZNF71, ZNF710, ZNF711, ZNF713, ZNF714, ZNF717, ZNF718, ZNF721, ZNF724, ZNF726, ZNF728,
ZNF730, ZNF736, ZNF738, ZNF74, ZNF740, ZNF746, ZNF747, ZNF749, ZNF75A, ZNF75D, ZNF76, ZNF761, ZNF764, ZNF765, ZNF766, ZNF768, ZNF77, ZNF770, ZNF771, ZNF773, ZNF774, ZNF775, ZNF778, ZNF780A, ZNF780B,
ZNF781, ZNF782, ZNF783, ZNF784, ZNF785, ZNF786, ZNF787, ZNF788P, ZNF789, ZNF79, ZNF790, ZNF791, ZNF792, ZNF799, ZNF8, ZNF800, ZNF804B, ZNF805, ZNF808, ZNF81, ZNF813, ZNF816, ZNF821, ZNF823, ZNF827,
ZNF829, ZNF83, ZNF830, ZNF836, ZNF837, ZNF839, ZNF84, ZNF841, ZNF843, ZNF844, ZNF845, ZNF846, ZNF85, ZNF850, ZNF852, ZNF853, ZNF860, ZNF862, ZNF865, ZNF875, ZNF878, ZNF879, ZNF888, ZNF891, ZNF91,
ZNF92, ZNF93, ZNFX1, ZNG1A, ZNG1C, ZNG1E, ZNHIT1, ZNHIT2, ZNHIT3, ZNHIT6, ZNRF1, ZNRF2, ZNRF3, ZPR1, ZRANB2, ZRANB3, ZRSR2, ZSCAN10, ZSCAN12, ZSCAN16, ZSCAN18, ZSCAN2, ZSCAN21, ZSCAN23, ZSCAN25,
ZSCAN26, ZSCAN29, ZSCAN30, ZSCAN31, ZSCAN32, ZSCAN5A, ZSCAN9, ZSWIM1, ZSWIM3, ZSWIM4, ZSWIM6, ZSWIM7, ZSWIM8, ZSWIM9, ZW10, ZWILCH, ZWINT, ZXDC, ZYG11B, ZYX, ZZEF1, ZZZ3

Transcription factor: RBFOX2 (RNA binding fox-1 homolog 2)
